apical
Homo sapiens, Harmonizome dataset Phosphosite Textmining Biological Term Annotations

Apical is a geometric modifier describing the tip of a pyramidal or rounded structure. For example, lung apical. (Experimental Factor Ontology, EFO_0001653)

Set type: biological term
Association: protein-biological term associations by occurrence of biological term in abstracts of publications describing phosphosite on protein
Measurement: association by text-mining

Genes (70):
- KCNJ1 (potassium inwardly rectifying channel subfamily J member 1)
- AQP2 (aquaporin 2)
- SLC26A4 (solute carrier family 26 member 4)
- SLC12A3 (solute carrier family 12 member 3)
- TBC1D4 (TBC1 domain family member 4)
- LLGL1 (LLGL scribble cell polarity complex component 1)
- PTK2 (protein tyrosine kinase 2)
- SCNN1B (sodium channel epithelial 1 subunit beta)
- CSPG4 (chondroitin sulfate proteoglycan 4)
- F11R (F11 receptor)
- AQP5 (aquaporin 5)
- BAD (BCL2 associated agonist of cell death)
- PARD3 (par-3 family cell polarity regulator)
- MARK2 (microtubule affinity regulating kinase 2)
- SLC28A2 (solute carrier family 28 member 2)
- CTTN (cortactin)
- ERBB2 (erb-b2 receptor tyrosine kinase 2)
- DNM1 (dynamin 1)
- WNK4 (WNK lysine deficient protein kinase 4)
- DLG4 (discs large MAGUK scaffold protein 4)
- SLC9A3 (solute carrier family 9 member A3)
- MUC1 (mucin 1, cell surface associated)
- TPD52 (tumor protein D52)
- EGFR (epidermal growth factor receptor)
- LRP2 (LDL receptor related protein 2)
- CDX2 (caudal type homeobox 2)
- CAV1 (caveolin 1)
- CFTR (CF transmembrane conductance regulator)
- NME1 (NME/NM23 nucleoside diphosphate kinase 1)
- AQP4 (aquaporin 4)
- CDK5 (cyclin dependent kinase 5)
- KCND2 (potassium voltage-gated channel subfamily D member 2)
- ATP4A (ATPase H+/K+ transporting subunit alpha)
- LLGL2 (LLGL scribble cell polarity complex component 2)
- KRT18 (keratin 18)
- FANCA (FA complementation group A)
- SLC14A2 (solute carrier family 14 member 2)
- AMOT (angiomotin)
- ADD3 (adducin 3)
- ROCK1 (Rho associated coiled-coil containing protein kinase 1)
- PRKCI (protein kinase C iota)
- ATP1A1 (ATPase Na+/K+ transporting subunit alpha 1)
- ATP6V1A (ATPase H+ transporting V1 subunit A)
- DYNLT1 (dynein light chain Tctex-type 1)
- TRPV5 (transient receptor potential cation channel subfamily V member 5)
- MSN (moesin)
- CEACAM1 (CEA cell adhesion molecule 1)
- MAPK1 (mitogen-activated protein kinase 1)
- NR1H4 (nuclear receptor subfamily 1 group H member 4)
- SRC (SRC proto-oncogene, non-receptor tyrosine kinase)
- ADD1 (adducin 1)
- AURKA (aurora kinase A)
- EZR (ezrin)
- TUBGCP6 (tubulin gamma complex component 6)
- SLC12A1 (solute carrier family 12 member 1)
- PRKCA (protein kinase C alpha)
- CCT2 (chaperonin containing TCP1 subunit 2)
- NEFL (neurofilament light chain)
- DMBT1 (deleted in malignant brain tumors 1)
- SLC10A2 (solute carrier family 10 member 2)
- RAB11FIP2 (RAB11 family interacting protein 2)
- RDX (radixin)
- SLC4A1 (solute carrier family 4 member 1 (Diego blood group))
- AURKB (aurora kinase B)
- GPSM2 (G protein signaling modulator 2)
- NHERF1 (NHERF family PDZ scaffold protein 1)
- ARHGDIA (Rho GDP dissociation inhibitor alpha)
- NEDD4L (NEDD4 like E3 ubiquitin protein ligase)
- MAPK3 (mitogen-activated protein kinase 3)
- NUMB (NUMB endocytic adaptor protein)
